CADM1
Homo sapiens, miEAA, NPInter mature

microRNAs (67):
- hsa-miR-559
- hsa-miR-335-3p
- hsa-miR-494-3p
- hsa-miR-877-3p
- hsa-miR-3120-3p
- hsa-miR-548c-3p
- hsa-miR-548a-5p
- hsa-miR-634
- hsa-miR-138-2-3p
- hsa-miR-30c-1-3p
- hsa-miR-424-3p
- hsa-miR-194-5p
- hsa-miR-548j-5p
- hsa-miR-3133
- hsa-miR-548x-3p
- hsa-miR-1296-5p
- hsa-miR-548d-3p
- hsa-miR-548w
- hsa-miR-15b-3p
- hsa-miR-497-3p
- hsa-miR-1253
- hsa-miR-625-3p
- hsa-miR-548h-5p
- hsa-miR-548i
- hsa-miR-208a-3p
- hsa-miR-188-3p
- hsa-miR-3176
- hsa-miR-193a-3p
- hsa-miR-1321
- hsa-miR-3201
- hsa-miR-551b-3p
- hsa-miR-548n
- hsa-miR-16-1-3p
- hsa-miR-1292-5p
- hsa-miR-3164
- hsa-miR-548b-3p
- hsa-miR-605-5p
- hsa-miR-3143
- hsa-miR-342-3p
- hsa-miR-6838-5p
- hsa-miR-664a-3p
- hsa-miR-548e-3p
- hsa-miR-195-3p
- hsa-miR-651-5p
- hsa-miR-660-5p
- hsa-miR-545-3p
- hsa-miR-323b-3p
- hsa-miR-3163
- hsa-miR-1252-5p
- hsa-miR-586
- hsa-miR-30c-2-3p
- hsa-miR-3148
- hsa-miR-499a-3p
- hsa-miR-380-3p
- hsa-miR-34c-3p
- hsa-miR-935
- hsa-miR-193b-3p
- hsa-miR-1228-3p
- hsa-miR-15a-3p
- hsa-miR-4297
- hsa-miR-26b-3p
- hsa-miR-1208
- hsa-miR-922
- hsa-miR-203a-3p
- hsa-miR-759
- hsa-miR-708-3p
- hsa-miR-208b-3p
